PD229392
Homo sapiens, Probes & Drugs

Targets (13):
- ALDH1A1 (aldehyde dehydrogenase 1 family member A1): biochemical pActivity 4.4
- FBXO3 (F-box protein 3): biochemical pActivity 4.7
- FFP: biochemical pActivity 4.25
- HPGD (15-hydroxyprostaglandin dehydrogenase): biochemical pActivity 4.7
- HTT (huntingtin): biochemical pActivity 4.45
- KMT2A (lysine methyltransferase 2A): biochemical pActivity 4.6
- L3MBTL1 (L3MBTL histone methyl-lysine binding protein 1): biochemical pActivity 4.5
- LMNA (lamin A/C): biochemical pActivity 4.45
- MAPT (microtubule associated protein tau): biochemical pActivity 4.6
- MEN1 (menin 1): biochemical pActivity 4.6
- POLB (DNA polymerase beta): biochemical pActivity 4.55
- RORC (RAR related orphan receptor C): biochemical pActivity 4.7
- TGR: biochemical pActivity 4.6
